# MP_ABSENT_EMBRYONIC_TELENCEPHALON

Organism: Mus musculus
Source: MSigDB 2026.2.Mm, Mammalian Phenotype Ontology

absence of the paired diverticula of the embryonic telencephalon, from which the forebrain develops

Members (7):
- Hacd2 (3-hydroxyacyl-CoA dehydratase 2)
- Hhex (hematopoietically expressed homeobox)
- Lemd2 (LEM domain containing 2)
- Mtor (mechanistic target of rapamycin kinase)
- Otx2 (orthodenticle homeobox 2)
- Pcsk6 (proprotein convertase subtilisin/kexin type 6)
- Six3 (sine oculis-related homeobox 3)

Exact source: MP:0013906
